Japanese encephalitis virus strain SA(V): curated Gene Ontology annotations
Source: UniProt-GOA
Evidence codes: ISS sequence or structural similarity

extracellular region (cellular component, GO:0005576)
- P0DOH9 (Structural polyprotein): located in, ISS
- P19110 (Genome polyprotein): located in, ISS

host cell cytoplasm (cellular component, GO:0030430)
- P19110: located in, ISS

host cell endoplasmic reticulum membrane (cellular component, GO:0044167)
- P0DOH9: located in, ISS
- P19110: located in, ISS

host cell nucleus (cellular component, GO:0042025)
- P19110: located in, ISS

host cell surface (cellular component, GO:0044228)
- P19110: located in, ISS

virion membrane (cellular component, GO:0055036)
- P0DOH9: located in, ISS
- P19110: located in, ISS

ATP hydrolysis activity (molecular function, GO:0016887)
- P19110: enables, ISS
